Relations of Homo sapiens IQUB in MSigDB transcription factor motif sets, through Pathway Commons

IQUB has its expression controlled by ETS2; GTF3A; HSF1; MAZ; POU2F1; SP1.